Organism: Mus musculus
Source: miEAA, miRWalk GO mature

microRNAs (6):
mmu-miR-29c-3p mmu-miR-29b-3p mmu-miR-15a-5p mmu-miR-30e-5p mmu-miR-29a-3p mmu-let-7b-5p

microRNA set: GO0045717 negative regulation of fatty acid biosynthetic process
